# polycythemia vera

Organism: Homo sapiens
Source: Harmonizome dataset DISEASES Text-mining Gene-Disease Association Evidence Scores
Set type: disease
Association: gene-disease associations from automated text-mining of biomedical literature
Measurement: association by text-mining

Genes (180):
JAK2, CD177, MPL, EPOR, TET2, JAK1, EPO, THPO, CD34, ASXL1, IL3, FIP1L1, TYK2, SH2B3, NFE2, PDGFRA, ABL1, CALR, PDGFRB, JAK3, BCR, IFNA1, PIGA, F5, ALPG,
ALPP, ALPL, G6PD, IDH1, BCAM, IFNA2, ITGB3, GARRE1, SETD2, IGLV1-47, PPP1R16B, FGFR1, IDH2, GTF2H3, PPBP, EZH2, ICAM4, PROS1, EZH1, MLLT3, SOX30, STAT3, SOCS3, SERPINC1, VWF,
CSF3R, GPX8, DNMT3A, BCL2L1, PF4, SOCS2, NAAA, THBD, ACSL6, ELN, SETD1B, SPPL2B, VAV1, CARD6, LUZP6, RARS1, ZNF77, GP1BA, IMPA1, SUZ12, MTPAP, HMGA2, ETV6, FLT3, F2,
AKT1, ARPP19, F3, CSF2, CD63, DEFA4, CBL, KLF1, IKZF1, PTPN9, GARS1, FTL, FTH1, MIR190A, SLC14A1, PGK1, SLC14A2, ZAP70, ITGAM, GYPC, MS4A3, PTPN11, TSGA10, PTPRR, IGF1,
GBP2, TCN2, IRAK2, NF1, SSBP2, ZFPM1, S100A10, RUNX1, GAS2, HBB, HRAS, ITGA2B, KANK1, SERPINF2, NEU4, RAB4A, MMRN1, JARID2, PTH, FPR1, DKK3, HAMP, HAUS3, RNF19B, CD164,
MATK, SCARB2, SRSF2, MPST, LAMA5, BMP10, CD36, CD59, AGO2, IGFBP1, NFIB, SPRY4, FEN1, ANXA5, SELP, RXRB, SCARB1, MAPK14, PNN, PFKM, PRM2, LMO2, EGLN1, NUP98, MIR26B,
CHRD, SCN2A, ADGRG1, LIN9, PGM1, GRB2, MTOR, F12, IGHA1, CLEC11A, BMP8B, BMPR1B, HDAC6, HDAC9, CYGB, IFI27, RBM15, GATA1, BRD2, E2F6, BMP3, OLFM4, MBD1, ABL2, SPRY2,
GSR, TP53, PTGS1, STAT1, HDAC11
